suicidal
Caenorhabditis elegans, WormBase phenotype annotations

Animals do not avoid, and perhaps seek, environments that result in their death. In the case of C. elegans, this behavior is exemplified by animals that tend to crawl off the plate.

Identifier: WBPhenotype:0002115
Parent terms: is a male behavior variant

Genes whose perturbation gives this phenotype (1):
- osm-5 (Intraflagellar transport protein 88 homolog): (allele) WB:WBVar00095130
